# Neonatal hypothyroidism

Organism: Homo sapiens
Source: Enrichr library Rare Diseases AutoRIF ARCHS4 Predictions
Set type: genes associated with a disease
Resource: https://amp.pharm.mssm.edu/geneshot/

Genes (200):
A2M, ABCA2, ACADVL, ACAP3, ACVR1B, ADIPOR2, AGFG2, AGPAT3, AGT, ALDH2, ALDH4A1, AMBP, ANAPC2, APOH, ARF3, ARFGAP1, ARHGEF10L, ARHGEF11, ASGR2, ATN1, ATP1A1, ATP2A2, ATRN, ATXN7L3, BAG6,
BCL2L2, C16orf89, C1orf115, C2orf72, C3, C4A, C4B, CAMTA2, CD81, CDC42BPB, CDK18, CEP170B, CERS2, CFB, CFI, CHMP4B, CIC, CLCN7, CLPTM1, CLSTN3, CLUH, CMTM4, COBL, COL9A3, CTD-2182N23.1,
DAB2IP, DNAJB2, DNAJC5, DNM2, EPAS1, EPHX1, ERF, ESRRA, F11, F2, FGA, FGL1, FOXE1, FOXO4, FURIN, GAA, GAK, GJB1, GLUD1, GPX3, GRINA, H6PD, HGD, HIRA, HNF4A,
HPN, ILRUN, INF2, INPP5J, INTS1, ITIH3, ITPK1, KCNJ16, KCNQ1, KHNYN, KIF1C, LAMP1, LDHD, LRP5, LYNX1, MAOB, MAPKAPK2, MED25, MGRN1, MINK1, MLXIPL, MMP15, MOGS, MST1, MTSS2,
MYH14, MYO18A, MYRF, NAGLU, NCOR2, NEURL4, NFE2L1, NOMO1, NOMO2, NOP9, NUCB1, OGDH, OGDHL, OGFR, PACSIN2, PAH, PAX8, PC, PCYT2, PDXK, PIP5K1C, PLEKHM2, PLXNB1, PLXNB2, PNPLA6,
POR, PPARD, PPP1R12C, PPP6R2, PRKACA, PROC, PTPN23, RAB5B, RALGDS, RAP1GAP, RRBP1, RUSF1, RXRA, SBF1, SCAF1, SDF4, SEC16B, SELENOP, SEMA4G, SERPINA1, SERPINA3, SERPINA5, SERPIND1, SERPINF2, SH3GLB2,
SIRPA, SLC12A4, SLC23A2, SLC25A23, SLC26A4, SLC26A7, SLC38A10, SLC39A14, SLC4A2, SLC66A2, SMG5, SORT1, SPRYD3, SREBF2, SUPT6H, SYT7, TAOK2, TBC1D9B, TEF, TF, TG, TGOLN2, TJP2, TLE5, TMBIM1,
TMEM127, TMEM259, TMEM37, TMEM63B, TMT1A, TNS3, TOLLIP, TOM1, TOM1L2, TP53INP2, TPCN1, TPO, TSHR, UPF1, USF2, USP19, VWA1, WBP2, WDTC1, WFS1, ZC3H7B, ZDHHC5, ZER1, ZNF865, ZSWIM8
